# proteoglycan metabolic process (GO:0006029)

Organism: Danio rerio
Source: FishEnrichr library GO Biological Process 2018
Set type: genes annotated to a Gene Ontology biological process

Genes (13):
gpc4, chst14, glcea, b4galt5, b3gat3, cant1a, uxs1, slc35b2, ext2, dcn, cant1b, xylt1, fam20b
